# N-acetylglucosaminylphosphatidylinositol deacetylase activity

Organism: Xenopus tropicalis
Source: Gene Ontology annotations
Aspect: molecular function
Evidence codes: IBA biological aspect of ancestor; IEA electronic annotation

Catalysis of the reaction: N-acetyl-D-glucosaminylphosphatidylinositol + H2O = D-glucosaminylphosphatidylinositol + acetate. This reaction is the second step of the biosynthesis of glycosylphosphatidylinositol (GPI), used to anchor various eukaryotic proteins to the cell-surface membrane.

Genes annotated directly (1):
- pigl (phosphatidylinositol glycan anchor biosynthesis class L): enables, IEA; IBA

Identifier: GO:0000225
Parent terms: is a hydrolase activity, acting on carbon-nitrogen (but not peptide) bonds, in linear amides; is a deacetylase activity
